# alanine transmembrane transporter activity

Organism: Gallus gallus
Source: Gene Ontology annotations
Aspect: molecular function
Evidence codes: IBA biological aspect of ancestor; IEA electronic annotation

Enables the transfer of alanine from one side of a membrane to the other. Alanine is 2-aminopropanoic acid.

Genes annotated directly (2):
- SLC6A14 (solute carrier family 6 member 14): enables, IBA
- SLC6A6 (solute carrier family 6 member 6): enables, IEA

Further genes annotated to more specific terms (4):
SLC1A4 SLC36A4 SLC38A2 SLC38A4

Identifier: GO:0022858
Parent terms: is a neutral L-amino acid transmembrane transporter activity; is a carboxylic acid transmembrane transporter activity
Child terms with annotated genes: L-alanine transmembrane transporter activity (2); alanine:sodium symporter activity (2)
